Organism: Mus musculus
Source: MSigDB 2026.2.Mm, Mammalian Phenotype Ontology

Members (14):
Rabggta Dtnbp1 Kxd1 Rab27b Tmem163 Bloc1s4 Bloc1s5 Rab27a Hps5 Hps3 Ap3b1 Hps1 Bloc1s6 Ap3d1

Set: MP_ABNORMAL_PLATELET_DENSE_GRANULE_NUMBER
altered number of the electron-dense bodies occurring in blood platelets that store and secrete adenosine nucleotides and serotonin
Exact source: MP:0004722
